Gene list: GOMF_ZINC_PROTON_ANTIPORTER_ACTIVITY
Species: Homo sapiens
Database: MSigDB 2026.2.Hs, GO molecular function
Description: zinc:proton antiporter activity
Exact source: GO:0140826

Members (6):
SLC11A1, SLC30A1, SLC30A2, SLC30A5, SLC30A8, SLC30A9
